CCNA2 (Homo sapiens): relations recorded in curated interaction databases

CCNA2 interacts with AKT1 (IntAct/DIP) [PMID 24670654]; AKT2 (IntAct/DIP) [PMID 24670654]; AKT3 (IntAct/DIP) [PMID 24670654]; ALB (BioGRID) [PMID 33961781]; ANAPC11 (BioGRID) [PMID 24302728]; ANAPC4 (BioGRID) [PMID 21336306, 25669885, 25750436]; APBA3 (BioGRID) [PMID 33961781]; ARID4A (BioGRID) [PMID 21148318]; ASCL1 (BioGRID) [PMID 33961781]; ATF2 (BIND) [PMID 15546613]; BIRC6 (BioGRID) [PMID 24302728]; BRCA1 (BioGRID/HPRD) [PMID 9244350, 10373534, 25091198]; BRCA2 (BioGRID/HPRD) [PMID 15800615, 15800651]; BRD4 (BioGRID) [PMID 32416067]; BTG1 (HPRD) [PMID 9820826]; BUB1B (BioGRID) [PMID 25669885]; CALM1 (BioGRID) [PMID 14695896]; CALM2 (BioGRID) [PMID 14695896]; CALM3 (BioGRID) [PMID 14695896]; CCNA1 (IntAct/BioGRID/HPRD) [PMID 7969176, 11884610, 26186194, 28514442, 33961781]; CCNB1 (IntAct/BioGRID) [PMID 23397142, 35831314]; CCND1 (BioGRID) [PMID 35831314]; CCND3 (BioGRID) [PMID 35831314]; CCNQ (IntAct/BioGRID) [PMID 26496610]; CCP110 (IntAct/DIP) [PMID 20596027].
CCNA2 interacts with CDC20 (IntAct/BioGRID/HPRD) [PMID 10679238, 18471975, 19098431, 19483727, 19826003, 20733051 and 14 more]; CDC25A (BioGRID) [PMID 27432908]; CDC25B (BioGRID) [PMID 21558810]; CDC27 (BioGRID) [PMID 19483727, 32076268]; CDC6 (BioGRID) [PMID 9566895, 9889196, 10339564]; CDH2 (BioGRID) [PMID 22152476]; CDK1 (BIND/IntAct/DIP/BioGRID/HPRD) [PMID 1833185, 8423786, 8463339, 9053846, 10924145, 12853968 and 15 more]; CDK10 (BioGRID) [PMID 36736316]; CDK2 (BIND/IntAct/DIP/BioGRID/HPRD) [PMID 7553852, 7630397, 7969176, 8397207, 8463339, 8475101 and 63 more]; CDK3 (IntAct/BioGRID/HPRD) [PMID 8626584, 23602568, 26186194, 28514442, 33961781]; CDK4 (BioGRID) [PMID 9716181, 24302728, 35831314]; CDK5 (IntAct/BioGRID) [PMID 23455922, 28514442, 33961781, 36736316]; CDK6 (BioGRID) [PMID 9716181, 35831314]; CDK7 (IntAct/BioGRID) [PMID 11113184, 16327805, 26186194, 28514442, 33961781]; CDK9 (BioGRID) [PMID 36736316]; CDKN1A (BIND/IntAct/DIP/BioGRID) [PMID 8242751, 8662825, 8756624, 9380407, 9632134, 9660939 and 12 more]; CDKN1B (BIND/IntAct/DIP/BioGRID/HPRD) [PMID 8684460, 9311993, 9632134, 9660939, 9716181, 9724724 and 19 more]; CDKN1C (IntAct/BioGRID) [PMID 12947099, 26186194, 26496610, 28514442, 33961781]; CDT1 (IntAct/BioGRID) [PMID 14993212, 18184650, 26186194, 26496610, 28514442, 31160578 and 1 more]; CHAF1A (IntAct) [PMID 16826239]; CHUK (BIND) [PMID 15494311]; CITED1 (BioGRID) [PMID 33961781]; CKS1B (IntAct/BioGRID) [PMID 11907280, 16209941, 18471975, 19483727, 26186194, 26496610 and 3 more]; CKS2 (IntAct/BioGRID) [PMID 18471975, 19483727, 26186194, 28514442, 33961781]; COPS5 (IntAct/BioGRID) [PMID 21145461].
CCNA2 interacts with COPS6 (IntAct/BioGRID) [PMID 21145461]; CREBBP (IntAct/BioGRID) [PMID 26186194, 28514442, 33961781]; CRIPT (IntAct/BioGRID) [PMID 26496610]; CTNNB1 (BioGRID) [PMID 14985333]; CUL1 (IntAct/BioGRID) [PMID 16209941, 21145461, 26496610, 33422522]; CYCS (BioGRID) [PMID 33961781]; DCX (BioGRID) [PMID 35952650]; DNTTIP1 (IntAct/BioGRID) [PMID 26186194, 26496610, 28514442, 33961781]; DTL (BioGRID) [PMID 29424068]; DTNBP1 (IntAct/BioGRID) [PMID 17043677]; DYRK1A (IntAct/BioGRID) [PMID 23602568]; DYRK1B (IntAct/BioGRID) [PMID 23602568, 32707033]; E2F1 (BIND/IntAct/BioGRID/HPRD) [PMID 7969176, 8458319, 9199321, 9724724, 10559988, 11799067 and 3 more]; E2F3 (HPRD) [PMID 9199321, 11980909]; E2F4 (BIND/BioGRID) [PMID 10766737, 11799067, 15525513, 15782160, 33961781]; EIF2AK2 (IntAct/BioGRID) [PMID 21903422, 26186194, 33961781]; ELF3 (BioGRID) [PMID 19483727]; ENTR1 (IntAct/BioGRID) [PMID 26496610]; EP300 (BIND/IntAct/BioGRID) [PMID 15315758, 15494311, 26186194, 28514442, 33961781]; EXO1 (BioGRID) [PMID 24705021]; FANCC (BioGRID) [PMID 24676280]; FBXL6 (BioGRID) [PMID 31181401]; FBXO38 (BioGRID) [PMID 30804394]; FEN1 (BioGRID) [PMID 12853968]; FXR1 (IntAct/BioGRID) [PMID 26496610].
CCNA2 interacts with FZR1 (IntAct/BioGRID) [PMID 18485873, 19483727, 21700221, 26186194, 27653696, 28514442 and 4 more]; GATA2 (BioGRID) [PMID 17255359]; GIP (IntAct/BioGRID) [PMID 28514442, 33961781]; GMNN (IntAct/BioGRID) [PMID 26186194, 26496610, 28514442, 33961781]; H1-1 (BioGRID) [PMID 8647086, 9053846, 9380407, 9885575, 11940657, 19631451 and 1 more]; H1-5 (BioGRID) [PMID 8662825, 15800615]; H2BC10 (IntAct/BioGRID) [PMID 25281560]; H2BC4 (IntAct/BioGRID) [PMID 25281560]; H2BC6 (IntAct/BioGRID) [PMID 25281560]; H2BC7 (IntAct/BioGRID) [PMID 25281560]; H2BC8 (IntAct/BioGRID) [PMID 25281560]; H3-3A (BIND) [PMID 15616580]; H3-3B (BIND) [PMID 15616580]; H3-4 (BIND) [PMID 15494311]; H4C1 (BIND) [PMID 15616580]; H4C11 (BIND) [PMID 15616580]; H4C12 (BIND) [PMID 15616580]; H4C13 (BIND) [PMID 15616580]; H4C14 (BIND) [PMID 15616580]; H4C15 (BIND) [PMID 15616580]; H4C16 (BIND) [PMID 15616580]; H4C2 (BIND) [PMID 15616580]; H4C3 (BIND) [PMID 15616580]; H4C4 (BIND) [PMID 15616580]; H4C5 (BIND) [PMID 15616580].
CCNA2 interacts with H4C6 (BIND) [PMID 15616580]; H4C8 (BIND) [PMID 15616580]; H4C9 (BIND) [PMID 15616580]; HDAC2 (IntAct/BioGRID) [PMID 26496610]; HDAC3 (BIND) [PMID 15494311]; HELB (IntAct/BioGRID) [PMID 26186194, 28514442, 33961781]; HERC5 (BioGRID/HPRD) [PMID 10581175]; HIRA (BIND) [PMID 11238922]; HSCB (IntAct) [PMID 24606901]; IKBKB (BIND) [PMID 15494311]; IL10 (BioGRID) [PMID 33961781]; INTU (BioGRID) [PMID 33961781]; IRF3 (BIND) [PMID 15315758, 15502848]; ITGB3BP (BioGRID/HPRD) [PMID 10673397]; JUN (BIND) [PMID 15546613]; KAT2B (BioGRID) [PMID 19483727]; KRT1 (BioGRID) [PMID 17361108]; LIG1 (BioGRID) [PMID 35831314]; LRRK2 (IntAct) [PMID 31046837]; LRWD1 (BioGRID) [PMID 31160578]; MAD2L1 (BioGRID) [PMID 25669885]; MAGEA11 (BioGRID) [PMID 27720894]; MBD1 (BIND) [PMID 14633992]; MBD2 (BIND) [PMID 14633992]; MECP2 (BIND) [PMID 14633992].
CCNA2 interacts with MIDEAS (IntAct/BioGRID) [PMID 26186194, 26496610, 28514442, 33961781]; MRE11 (BioGRID) [PMID 22231403]; MTBP (IntAct/BioGRID) [PMID 26186194, 28514442]; MYBL2 (HPRD) [PMID 10871850]; MYCN (BIND) [PMID 16139224]; NCOR2 (BIND) [PMID 15494311]; NFKB1 (BIND) [PMID 15494311]; NFYA (BioGRID) [PMID 12857729]; NFYB (BioGRID) [PMID 12857729]; NTAN1 (BioGRID) [PMID 26344197]; OFD1 (IntAct/BioGRID) [PMID 26638075]; ORC1 (IntAct/BioGRID) [PMID 11931757, 26186194, 26496610, 28514442, 31160578, 33961781]; ORC2 (IntAct/BioGRID) [PMID 11931757, 31160578]; P3H2 (IntAct/BioGRID) [PMID 26496610]; PARP1 (BioGRID) [PMID 35831314]; PCNA (IntAct/DIP/BioGRID) [PMID 10930425, 12853968, 26186194, 28514442, 33961781]; PDCD6 (IntAct/BioGRID) [PMID 26496610]; PGR (HPRD) [PMID 15601848]; PHF8 (IntAct/BioGRID) [PMID 26186194, 28514442, 33010150, 33961781]; PKMYT1 (IntAct/BioGRID) [PMID 26186194, 26496610, 28514442, 32707033, 33961781]; PLA2G4A (BioGRID) [PMID 26303530]; PLEKHG2 (BioGRID) [PMID 26186194, 33961781]; POLA1 (BioGRID) [PMID 11259605, 35831314]; POLA2 (BioGRID) [PMID 35831314]; POLD1 (BioGRID) [PMID 35831314].
CCNA2 interacts with POLE (BioGRID) [PMID 35831314]; POLR2A (BIND) [PMID 15494311]; PPP2R5A (BioGRID) [PMID 33961781]; PPP2R5B (BioGRID) [PMID 33961781]; PRC1 (BioGRID) [PMID 9885575]; PRKCQ (BioGRID) [PMID 33961781]; PSMA6 (BioGRID) [PMID 22158041]; PSMD10 (BioGRID) [PMID 33961781]; PSMD4 (BioGRID) [PMID 18485873]; PTMA (HPRD) [PMID 11310559]; PTPN14 (IntAct) [PMID 8553588]; RAD23A (BioGRID) [PMID 18485873]; RB1 (BIND/BioGRID/HPRD) [PMID 1532458, 8626527, 8647086, 9053846, 9190208, 9219533 and 4 more]; RBL1 (BIND/IntAct/BioGRID/HPRD) [PMID 1532458, 8230483, 8491188, 8798463, 9724724, 10559988 and 5 more]; RBL2 (BIND/IntAct/BioGRID/HPRD) [PMID 8253383, 10766737, 12006580, 15525513, 17531812, 26186194 and 2 more]; RBPJP3 (BioGRID) [PMID 17361108]; RBX1 (IntAct) [PMID 16209941]; REC8 (BioGRID) [PMID 33961781]; RELA (BIND) [PMID 15315758, 15494311]; RFC1 (BioGRID) [PMID 35831314]; RFC4 (BioGRID) [PMID 35831314]; RIN3 (IntAct/BioGRID) [PMID 32552912]; RPA1 (BioGRID) [PMID 8798463, 35831314]; RPA2 (BioGRID) [PMID 35831314]; RPA3 (BioGRID) [PMID 35831314].
CCNA2 interacts with RPAP3 (BioGRID) [PMID 35831314]; RPS14 (BioGRID) [PMID 35952650]; SAMHD1 (IntAct/BioGRID) [PMID 24623419, 26186194, 28514442, 29321329, 30068654, 33961781]; SCAPER (IntAct/BioGRID) [PMID 26186194, 26496610, 28514442, 33961781]; SERPINA1 (BioGRID) [PMID 33961781]; SKP1 (IntAct/BioGRID) [PMID 16209941, 26496610, 33422522, 33961781]; SKP2 (IntAct/BioGRID/HPRD) [PMID 7553852, 9858587, 10559858, 15355997, 16209941, 18604603 and 10 more]; SLBP (BioGRID) [PMID 27773672, 28118078]; SLFN11 (BioGRID) [PMID 33536335]; SMTNL2 (IntAct/BioGRID) [PMID 28514442, 33961781]; SP1 (BioGRID) [PMID 11237594, 11598016, 16575904]; SRC (DIP) [PMID 8479754]; SRRT (IntAct/BioGRID) [PMID 26496610]; SSB (IntAct/BioGRID) [PMID 26496610]; TAF1 (BIND/HPRD) [PMID 9660973, 12808131]; TAF11 (IntAct/BioGRID) [PMID 26496610]; TAF6 (IntAct/BioGRID) [PMID 26496610]; TAF7 (IntAct/BioGRID) [PMID 26496610]; TBC1D4 (IntAct/BioGRID) [PMID 26186194, 28514442, 33961781]; TF (BioGRID) [PMID 33961781]; TFDP1 (BioGRID) [PMID 33961781]; TFDP2 (BioGRID) [PMID 33961781]; TICRR (IntAct/BioGRID) [PMID 26186194, 28514442, 33961781]; TOP1 (BioGRID) [PMID 35831314]; TP53 (BIND/BioGRID/HPRD) [PMID 10559988, 10884347].
CCNA2 interacts with TP73 (BioGRID) [PMID 12676926]; TRAF3IP1 (IntAct/BioGRID) [PMID 17043677, 31413325]; TRIM28 (BioGRID) [PMID 33082525]; TRIM33 (BioGRID) [PMID 23160376]; TRIM67 (BioGRID) [PMID 36215168]; TSC2 (BioGRID) [PMID 11444800]; TTR (BioGRID) [PMID 33961781]; TXNDC11 (IntAct/BioGRID) [PMID 28514442]; UBQLN2 (BioGRID) [PMID 33277362]; UBTF (HPRD) [PMID 11698641]; UCHL5 (BioGRID) [PMID 35831314]; UHRF2 (IntAct/BioGRID) [PMID 21952639]; UIMC1 (IntAct/BioGRID) [PMID 19615732]; USP17L2 (BioGRID) [PMID 30935108]; USP37 (BioGRID) [PMID 21596315]; USP6NL (IntAct/BioGRID) [PMID 26496610]; ZC3H18 (IntAct/BioGRID) [PMID 26496610].
CCNA2 is in a complex with CCNB1 (CORUM) [PMID 12006500]; CDK1 (IntAct/CORUM) [PMID 8423786, 12006500, 14681455, 16009130]; CDK2 (IntAct/CORUM) [PMID 8475101, 12006500, 14681455, 16009130]; E2F1 (CORUM) [PMID 1531040]; E2F4 (CORUM) [PMID 12096339]; LIG1 (CORUM) [PMID 12006500]; PARP1 (CORUM) [PMID 12006500]; POLA1 (CORUM) [PMID 12006500]; POLA2 (CORUM) [PMID 12006500]; POLD1 (CORUM) [PMID 12006500]; POLE (CORUM) [PMID 12006500]; RBL1 (CORUM) [PMID 1531040, 12096339]; RFC1 (CORUM) [PMID 12006500]; RFC2 (CORUM) [PMID 12006500]; RFC3 (CORUM) [PMID 12006500]; RFC4 (CORUM) [PMID 12006500]; RFC5 (CORUM) [PMID 12006500]; RPA1 (CORUM) [PMID 12006500]; RPA2 (CORUM) [PMID 12006500]; RPA3 (CORUM) [PMID 12006500]; TOP1 (CORUM) [PMID 12006500].